axon development (GO:0061564)
Mus musculus, miEAA, GO Annotations indirect mature

microRNAs (105):
mmu-miR-101a-3p mmu-miR-694 mmu-miR-340-5p mmu-miR-27a-3p mmu-miR-1981-5p mmu-miR-466p-3p mmu-miR-297b-5p mmu-miR-582-5p mmu-miR-1198-5p mmu-miR-324-3p mmu-miR-465c-5p mmu-miR-466j mmu-miR-297a-5p mmu-miR-297c-5p mmu-miR-24-3p mmu-miR-466e-5p mmu-miR-466d-3p mmu-miR-669e-5p mmu-miR-466f-3p mmu-miR-30b-5p mmu-miR-665-3p mmu-miR-3057-5p mmu-miR-148a-3p mmu-miR-466i-5p mmu-miR-466b-3p
mmu-miR-466n-5p mmu-miR-669m-5p mmu-miR-466l-5p mmu-miR-511-3p mmu-miR-7b-5p mmu-let-7b-5p mmu-miR-210-3p mmu-miR-1187 mmu-miR-362-3p mmu-miR-148b-3p mmu-miR-471-3p mmu-miR-466n-3p mmu-miR-27b-3p mmu-miR-136-5p mmu-miR-717 mmu-miR-466a-5p mmu-miR-466m-3p mmu-miR-5101 mmu-miR-495-3p mmu-miR-3072-3p mmu-miR-34b-5p mmu-miR-5098 mmu-miR-9-5p mmu-miR-669f-3p mmu-miR-466g
mmu-miR-10b-5p mmu-miR-3473c mmu-miR-1192 mmu-miR-466e-3p mmu-miR-297b-3p mmu-miR-15a-5p mmu-miR-431-5p mmu-miR-741-3p mmu-miR-223-3p mmu-miR-669h-3p mmu-miR-1960 mmu-miR-466k mmu-miR-17-5p mmu-miR-465b-5p mmu-miR-1971 mmu-miR-3110-5p mmu-miR-466o-3p mmu-miR-362-5p mmu-miR-26a-5p mmu-miR-669k-3p mmu-miR-5125 mmu-miR-181a-5p mmu-miR-152-3p mmu-miR-1b-5p mmu-miR-3473d
mmu-miR-124-3p mmu-miR-466d-5p mmu-miR-706 mmu-miR-329-3p mmu-miR-30e-5p mmu-miR-128-3p mmu-miR-467g mmu-miR-19b-3p mmu-miR-488-3p mmu-miR-466p-5p mmu-miR-190a-5p mmu-miR-466m-5p mmu-miR-674-5p mmu-miR-875-3p mmu-miR-335-3p mmu-miR-425-5p mmu-miR-494-3p mmu-miR-465a-5p mmu-miR-344b-3p mmu-miR-758-3p mmu-miR-466a-3p mmu-miR-466l-3p mmu-miR-466c-3p mmu-miR-467f mmu-miR-3097-3p
mmu-miR-466h-5p mmu-miR-10a-5p mmu-miR-669m-3p mmu-miR-1199-5p mmu-miR-466i-3p
